Compound: RO-320432
Species: Homo sapiens
Database: Probes & Drugs

Targets (23):
- PHKB (phosphorylase kinase regulatory subunit beta): biochemical pActivity 4.81
- ERCC2 (ERCC excision repair 2, TFIIH core complex helicase subunit): inhibitor; biochemical pActivity 6.09
- PRKCD (protein kinase C delta): biochemical pActivity 7.76
- PKN1 (protein kinase N1): inhibitor; biochemical pActivity 5.85
- PRKCH (protein kinase C eta): biochemical pActivity 7.76
- PHKG2 (phosphorylase kinase catalytic subunit gamma 2): biochemical pActivity 4.81
- PRKCB (protein kinase C beta): biochemical pActivity 7.76
- PRKCZ (protein kinase C zeta): biochemical pActivity 7.76
- PAK6 (p21 (RAC1) activated kinase 6): inhibitor; biochemical pActivity 5.81
- PRKD3 (protein kinase D3): biochemical pActivity 7.76
- PRKCG (protein kinase C gamma): biochemical pActivity 7.76
- PHKA1 (phosphorylase kinase regulatory subunit alpha 1): biochemical pActivity 4.81
- CDK7 (cyclin dependent kinase 7): inhibitor; biochemical pActivity 6.0
- RPS6KA6 (ribosomal protein S6 kinase A6): inhibitor; biochemical pActivity 6.51
- PRKD1 (protein kinase D1): biochemical pActivity 7.76
- PRKCE (protein kinase C epsilon): biochemical pActivity 7.76
- PHKG1 (phosphorylase kinase catalytic subunit gamma 1): biochemical pActivity 4.81
- PRKCQ (protein kinase C theta): biochemical pActivity 7.76
- GSK3A (glycogen synthase kinase 3 alpha): inhibitor; biochemical pActivity 6.28
- PHKA2 (phosphorylase kinase regulatory subunit alpha 2): biochemical pActivity 4.81
- GSK3B (glycogen synthase kinase 3 beta): inhibitor; biochemical pActivity 6.52
- PRKCA (protein kinase C alpha): biochemical pActivity 7.76
- PRKCI (protein kinase C iota): biochemical pActivity 7.76
